Organism: Homo sapiens
Source: miEAA, HMDD precursor

microRNAs (18):
hsa-mir-184, hsa-mir-93, hsa-mir-122, hsa-mir-2909, hsa-mir-570, hsa-mir-376a-1, hsa-mir-27a, hsa-mir-142, hsa-mir-485, hsa-mir-208a, hsa-mir-199a-1, hsa-mir-23a, hsa-mir-155, hsa-mir-555, hsa-mir-223, hsa-mir-199a-2, hsa-mir-32, hsa-mir-590

microRNA set: Viral Infectious Disease
